Organism: Mus musculus (genes given as human orthologs)
Source: Harmonizome dataset MPO Gene-Phenotype Associations
Set type: phenotype
Association: gene-phenotype associations from phenotyping studies of knockout mice
Measurement: association by various assays depending on phenotype

Genes (54):
ACAN ALG10 ATOH1 ATP2B2 CDH23 CDKN1B CDKN2D CHD7 CLDN9 CLRN1 COL11A1 CYS1 EMX2 EYA1 FGF20 FGFR1 FGFR3 GFI1 GSDME HES1 HES5 HR IGF1R JAG1 JAG2
KCNQ1 LAMA2 LOC102723475 MIR96 MYO15A MYO3A MYO7A NAGLU NOG NOTCH1 NR2F1 POU4F3 PTK7 SIX1 SLC12A2 SLC12A7 SLC17A8 SLC26A4 SLC26A5 SOX2 SPRY2 SRRM4 THRB TMPRSS3 TSHR
USH1G USH2A VANGL2 WHRN

Gene set: abnormal cochlear hair cell number
abnormal number of the sensory epithelial cells of the cochlea, which are normally in synaptic contact with the auditory nerve (Mammalian Phenotype Ontology, MP_0004406)
Link: http://www.informatics.jax.org/searches/Phat.cgi?id=MP:0004406
